# deubiquitinase activity

Organism: Bos taurus
Source: Gene Ontology annotations
Aspect: molecular function
Evidence codes: IBA biological aspect of ancestor; IEA electronic annotation

An isopeptidase activity that cleaves ubiquitin from a target protein to which it is conjugated.

Genes annotated directly (1):
- DESI2 (desumoylating isopeptidase 2): enables, IBA

Genes annotated directly: enables, IEA (10):
EIF3F, JOSD1, JOSD2, OTUD5, STAMBP, UCHL3, USP25, USP47, USP48, USP5

Further genes annotated to more specific terms (79):
- LOC790134 (ubiquitin carboxyl-terminal hydrolase 17-like protein 6)
- USP46 (ubiquitin specific peptidase 46)
- BRCC3 (BRCA1/BRCA2-containing complex subunit 3)
- USP44 (ubiquitin specific peptidase 44)
- USP27X (ubiquitin specific peptidase 27 X-linked)
- OTULIN (OTU deubiquitinase with linear linkage specificity)
- MINDY4 (MINDY lysine 48 deubiquitinase 4)
- USP50 (ubiquitin specific peptidase 50)
- USP28 (ubiquitin specific peptidase 28)
- USP21 (ubiquitin specific peptidase 21)
- USP31 (ubiquitin specific peptidase 31)
- OTUB2 (OTU deubiquitinase, ubiquitin aldehyde binding 2)
- OTUD6B (OTU deubiquitinase 6B)
- USP1 (ubiquitin specific peptidase 1)
- USP38 (ubiquitin specific peptidase 38)
- USP19 (ubiquitin specific peptidase 19)
- EIF3H (eukaryotic translation initiation factor 3 subunit H)
- USP16 (ubiquitin specific peptidase 16)
- USP13 (ubiquitin specific peptidase 13)
- USP37 (ubiquitin specific peptidase 37)
- USP20 (ubiquitin specific peptidase 20)
- OTUD3 (OTU deubiquitinase 3)
- MINDY3 (MINDY lysine 48 deubiquitinase 3)
- USP10 (ubiquitin specific peptidase 10)
- USP2 (ubiquitin specific peptidase 2)
- USP33 (ubiquitin specific peptidase 33)
- USP53 (ubiquitin specific peptidase 53)
- MINDY4B (MINDY family member 4B)
- YOD1 (YOD1 deubiquitinase)
- VCPIP1 (valosin containing protein interacting protein 1)
- USP26 (ubiquitin specific peptidase 26)
- USP32 (ubiquitin specific peptidase 32)
- BAP1 (BRCA1 associated deubiquitinase 1)
- USP49 (ubiquitin specific peptidase 49)
- A0A3Q1MC38
- ZRANB1 (zinc finger RANBP2-type containing 1)
- STAMBPL1 (STAM binding protein like 1)
- USP34 (ubiquitin specific peptidase 34)
- OTUD1 (OTU deubiquitinase 1)
- CYLD (CYLD lysine 63 deubiquitinase)
- TNFAIP3 (TNF alpha induced protein 3)
- USP15 (ubiquitin specific peptidase 15)
- A0AAF6Z7L1
- COPS5 (COP9 signalosome subunit 5)
- USP22 (ubiquitin specific peptidase 22)
- USP54 (ubiquitin specific peptidase 54)
- USP14 (ubiquitin specific peptidase 14)
- USP40 (ubiquitin specific peptidase 40)
- OTUD7B (OTU deubiquitinase 7B)
- USP43 (ubiquitin specific peptidase 43)
- USP12 (ubiquitin specific peptidase 12)
- OTUD4 (OTU deubiquitinase 4)
- OTUD6A (OTU deubiquitinase 6A)
- USP3 (ubiquitin specific peptidase 3)
- OTUB1 (OTU deubiquitinase, ubiquitin aldehyde binding 1)
- USP7 (ubiquitin specific peptidase 7)
- ZUP1 (zinc finger containing ubiquitin peptidase 1)
- USP45 (ubiquitin specific peptidase 45)
- MINDY2 (MINDY lysine 48 deubiquitinase 2)
- USP4 (ubiquitin specific peptidase 4)
- USP11 (ubiquitin specific peptidase 11)
- USP9X (ubiquitin specific peptidase 9 X-linked)
- USP35 (ubiquitin specific peptidase 35)
- MINDY1 (MINDY lysine 48 deubiquitinase 1)
- LOC112446467 (ubiquitin carboxyl-terminal hydrolase 17-like protein 6)
- MPND (MPN domain containing)
- USP42 (ubiquitin specific peptidase 42)
- ATXN3 (ataxin 3)
- OTUD7A (OTU deubiquitinase 7A)
- UCHL5 (ubiquitin C-terminal hydrolase L5)
- USP24 (ubiquitin specific peptidase 24)
- USP36 (ubiquitin specific peptidase 36)
- USP18 (ubiquitin specific peptidase 18)
- ZC3H12A (zinc finger CCCH-type containing 12A)
- USP8 (ubiquitin specific peptidase 8)
- USP30 (ubiquitin specific peptidase 30)
- USP9Y (ubiquitin specific peptidase 9, Y-linked)
- UCHL1 (ubiquitin C-terminal hydrolase L1)
- USP39 (ubiquitin specific peptidase 39)

Identifier: GO:0101005
Synonyms: ubiquitinyl hydrolase activity
Parent terms: is a ubiquitin-like protein peptidase activity
Child terms with annotated genes: cysteine-type deubiquitinase activity (85); K63-linked deubiquitinase activity (8); metal-dependent deubiquitinase activity (7); histone deubiquitinase activity (7); K48-linked deubiquitinase activity (10)
